Organism: Arabidopsis thaliana
Source: Plant Cistrome DAP-seq (O'Malley et al. 2016)
Assay: DAP-seq on native, methylated leaf genomic DNA
Peaks: 317
Target rule: peak summit from 1,000 bp upstream to 200 bp downstream of the gene start

Genes with a peak near their start (90):
AT3G45110, TIM9, AT3G21215, B73, AT1G18680, AT3G44140, DER2.1, AT3G50790, MKK5, AT1G20300, AT2G34970, AT2G08986, BBX16, AT4G38670, AT2G32600, AT4G34265, AT3G01740, ATPD, AT1G48750, AT4G16748, AtS40-3, AT2G01020, AT1G11630, AT1G56500, AT1G04930,
AT3G50140, GSL1, AT5G62650, AT2G16510, PEX13, LBD4, CAT5, MED22B, AT2G25760, LSU3, RSW10, AT2G01010, HAG1, HSFB4, AT3G48810, AT3G04650, AT1G26100, AT4G09649, AT3G41979, AT2G01021, AT1G11640, AT1G75000, AT3G59068, EXO84B, AT3G52440,
Tic20-I, LBD11, AT3G28330, AT1G15810, AT2G13440, KT5, AT1G04945, AT3G45880, AT2G01023, AT1G78280, AT5G14680, AGO3, AT3G29300, AT1G20290, AT4G00005, AT5G47090, CKB1, AGL93, AT1G47497, AT2G45315, XXT4, AT3G01720, CIPK22, AT1G15825, AT1G79915,
PDIL5-1, AT2G23672, AT3G48800, AT3G01850, CSLB01, AT3G10986, HIT3, AT5G64320, AT2G47020, SOS5, AT2G07687, AT1G33250, E2F3, AT5G44230, AT3G01860

Regulon: CRF4 binding targets
Family: AP2EREBP
Product: cytokinin response factor 4
GEO sample: GSM1925067
